# Iron-Refractory Iron Deficiency Anemia

Organism: Homo sapiens
Source: Harmonizome dataset DisGeNET Gene-Disease Associations
Set type: disease
Association: gene-disease associations curated from genetic association studies
Measurement: genetic association by data aggregation from genome-wide association and other genetic association studies

Genes (51):
ACVR1, TRNT1, TFRC, HBA2, IDUA, SRD5A3, ALB, TEK, SLC11A2, BMP1, HBG1, PSMB8, ALAS2, HAMP, ERFE, HBA1, HBD, IREB2, BDH2, ACVRL1, SLC25A38, LDLR, PUS1, TMPRSS6, GDF2,
HBB, SMAD4, CP, WAS, STEAP3, EPO, IRX5, HFE, AGGF1, DNM2, ATRX, WIPF1, FABP3, HBG2, DMRT1, LPIN2, SLC29A3, HJV, ACO1, TFR2, CAT, CHMP2B, ENG, PCBP1, FECH,
SMPD1

Link: https://www.disgenet.org/browser/0/1/0/C0085576
